B cells, Gut
Mus musculus, singleCellBase

Papers: Self-Maintaining Gut Macrophages Are Essential for Intestinal Homeostasis
Tissue: Gut

Markers, PMID 30173915 (3):
Cd79a, Cd79b, Ms4a1
